Organism: Rattus norvegicus
Source: Alliance of Genome Resources disease annotations
Evidence codes: IEA electronic annotation

Associated genes (1):
- Ret (ret proto-oncogene): implicated via orthology, IEA based on RET (Hsa), Ret (Dme), Ret (Mmu)

Disease: multiple endocrine neoplasia type 2B
A multiple endocrine neoplasia characterized by medullary thyroid carcinoma, pheochromocytoma, multiple mucosal neuromas and intestinal ganglioneuromas, and often a marfanoid habitus and other skeletal abnormalities.
Identifier: DOID:10016
Synonyms: MEA 2b; MEA IIb; MEN 2b; MEN2b; MEN 3; MEN IIb
Parent terms: is a autosomal dominant disease; is a multiple endocrine neoplasia
